Organism: Rattus norvegicus
Source: miEAA, GO Annotations indirect mature

microRNAs (23):
rno-miR-664-3p rno-miR-146b-5p rno-miR-125a-5p rno-miR-338-3p rno-miR-146a-5p rno-miR-34a-5p rno-miR-27a-3p rno-miR-30b-5p rno-miR-27b-3p rno-miR-29b-3p rno-miR-181a-5p rno-miR-30a-5p rno-miR-103-3p rno-miR-181c-5p rno-miR-30c-5p rno-miR-200a-3p rno-miR-107-3p rno-miR-290 rno-miR-1-3p rno-miR-199a-5p rno-miR-132-3p rno-miR-135a-5p rno-miR-19b-3p

microRNA set: response to retinoic acid (GO:0032526)
